Organism: Homo sapiens
Source: Enrichr library DSigDB
Set type: genes related to a drug: targets, kinase assay hits, perturbation signatures and literature links
Resource: http://tanlab.ucdenver.edu/DSigDB/DSigDBv1.0/

Genes (16):
SLC22A2 CYP3A4 HTR1A DRD3 ABCB11 CASP7 HTR2C GRK2 TDP1 TNF KCNH2 CASP3 IL1A CYP3A5 DRD2 IFNG

Set: nefazodone CTD 00002219
